Gene list: Human Exc L3-5 FEZF2 ASGR2
Species: Homo sapiens
Database: Enrichr library Allen Brain Atlas 10x scRNA 2021
Set type: marker genes of a cell type
Resource: https://portal.brain-map.org/

Up-regulated or higher (759):
EIF2AK4, LINC00626, JAKMIP3, CACNG7, GLUD1, MIPEP, DUT, LOC100287290, ABHD17B, FBXO38, CPNE1, UGGT1, JHY, EPDR1, LOC105369208, COTL1, CARINH, LOC105374518, ZNF189, MRE11, DPF1, RIOK3, MRPS9, LOC105372874, TXNL1,
ATXN2L, HSD17B7P2, C3orf80, C14orf132, SNX29, TNRC18, BRI3BP, ZSCAN25, LOC105379235, MLF1, OSBPL2, ANKRD29, SLC46A3, CTTNBP2NL, TRAPPC11, CDADC1, CYP7B1, RRP8, ZDHHC15, RNF10, ARMCX3, RSU1, PPFIA4, SSBP4, SLC25A40,
ALOX12-AS1, PTCHD1, SNW1, BORCS5, ZNF133, ZNF214, LYPLA1, LOC101928322, SLC25A32, CDC7, LOC105377509, ZNF674, GLYR1, RPP30, TPTEP2-CSNK1E, NUFIP1, ARHGAP39, CSRNP2, CIAO1, LOC101927400, INTS4, NHLRC3, ZNF721, GOSR2, DROSHA,
LEO1, XRRA1, RBBP7, SLC30A7, NBPF12, CCDC181, ABCD3, ARHGAP27P1, DNAI1, IQCK, DCLRE1C, ATG16L1, PDE6B, PPIEL, DDX50, RABL2A, TIMM44, NIPSNAP1, ZNF547, ZNF800, BHLHE40, CEP295, RNF169, PPEF1, RPS6KL1,
TRDMT1, SMIM17, ANKRD18DP, PSMD5, OTUD6B-AS1, IFT140, CORO1C, ADCY3, TATDN1, USP46, LOC105374503, ST3GAL1, INTS3, CYP1B1-AS1, LOC105375631, ALDH6A1, ABCD4, POT1, ZNF507, FAM76A, WDR75, RAVER2, LRRC27, NUP35, MED31,
MRS2, ATP5F1C, SLF2, LARP4, SPTLC1, BBS2, NBN, PCSK7, GLT1D1, CAND2, CKMT1B, EML1, LOC100506860, TTC23L, WWC1, PHF11, KIF3B, TPST2, EIF2B1, CDKL3, MAB21L3, ARMH1, FRK, MTMR4, USP8,
HADHA, PANK2, NAT14, LOC102724838, C2CD2, INTS4P1, BIRC6-AS2, WBP2NL, ADAT2, LOC105378419, GATAD2A, CASC2, ABCA11P, CHFR, FBXO3, IDI1, C6orf163, ARHGEF10, ERGIC2, LOC102724934, SELENOF, RLIG1, LOC105376956, SCYL3, SPCS2,
LOC653602, UFM1, ACVR1B, CIBAR1, CLEC2L, B4GALT4, EPHA10, SNRNP40, LOC339874, LOC100996732, DRC11, VAC14, ZNF195, PRKCZ, NPLOC4, ARHGEF33, MPHOSPH6, GOSR1, LOC102724530, DNAL1, CLYBL, PPP2R5A, TCFL5, LARS2, VTA1,
WDR89, TAF11, SHFL, TMEM161B, ICE2, RAP1B, ELMOD3, RBCK1, DNAJC24, TYW1B, IST1, EXOSC10, ABCA17P, CDC16, EFHC2, SETD3, KCNA6, LOC284581, RPA1, ERICH1, AZIN2, LOC101930091, CCDST, ZNF169, SLC37A1,
ZNHIT6, MCCC2, DZANK1, SLC35E3, STK17A, ACIN1, NOP58, LTBP4, TAF3, FLOT1, LOC105378818, PTPDC1, HNRNPA1L2, LOC727925, ACAP3, DNAI4, ZNF346, CLINT1, YARS1, SKIC8, WARS2, PUS7, LOC105369438, CCDC191, GSTK1,
SLC35B4, NPIPA1, PTP4A2, ACOX3, SLC26A4-AS1, DHRSX, EDRF1, IFT88, EPHB2, NARS1, MRPL1, TMEM62, ACSS2, OGFR, CLCN7, PCID2, QRICH1, MAPRE3, GPR162, ZNF260, LOC102724676, LOC339529, RGS11, FKBP9, NDUFV1,
TCTN2, GRB14, TAPT1, EIF2B3, CRISPLD1, TMED5, MRPL32, RAB37, IRF2, SNRNP48, GREM2, UPF3B, RC3H1, LOC102546294, PLGRKT, UTP20, PSMB7, MGC72080, CCDC149, ADAM20, PSMC6, PARGP1, ABHD12, CCKBR, HDLBP,
EFCAB6, ERI3, GNAI3, LANCL2, TMEM150C, LOC105375724, LOC101929201, HSPD1, SEPTIN4, SLC7A6, SREBF1, MTFR1, SLC26A8, HDX, ILKAP, SENP2, SPRED3, RCL1, NFYC, PDCD11, QRSL1, BZW2, TBC1D30, BMS1, TRMT2B,
CALCOCO2, LRRIQ1, RMC1, MPV17, DIAPH1, USH2A, ZDHHC3, RSRC2, PICK1, HADHB, UBE2G1, LOC101928981, CCZ1, LOC105375254, ZMYM6, TFB1M, MAP3K21, IDE, LOC101927211, PEPD, SIRT5, FDPS, LOC105375967, GLB1L3, MRPS25,
LOC105376425, CDC25B, FKBP14, SIAE, SDCBP, PRORP, CYP46A1, SRGAP2-AS1, IAH1, PIN1, MIR9-1HG, WDR20, TENT4B, CCDC85B, PAN2, THUMPD3-AS1, ECHDC1, COPB1, LOC400706, RABGGTB, CBL, PAQR8, LRRC40, NDUFB1, PEX5,
R3HCC1L, FBXO36, SAXO2, SLC22A15, CRCP, NSUN3, BPHL, INPP1, MTM1, POC1B, ANKDD1A, LOC105378083, RAB10, SUMF2, ARL13B, IL7, USP10, PSMD11, IFT54, INIP, STX17, IL12A-AS1, TUBG2, PDCD6IPP2, DNAJB4,
EML2, DCP1A, CYP2U1, KDM2B, TMED8, OTUD3, IQCH, CWC22, ERGIC1, PLXDC1, MAD1L1, FAM53B, SYNRG, DNAI7, BIN1, DHX35, POMGNT2, MARK4, ADAM19, LINC01106, ZNF75D, LOC105371130, LOC101927073, NSUN2, RPF2,
CTSL, DNAH5, DCTN4, ALDH1L2, SLC30A6, LRRC37B, ME2, ZNF749, WDR25, LOC105371068, HNRNPM, LOC105378792, TUBGCP2, SH3RF1, CD2AP, FLVCR1, CDC42BPB, PEX7, TMEM120B, IDH1, ACO1, LINC00673, LOC105372421, PNN, GTF3A,
DCUN1D2, LOC101930026, CAMSAP1, EFTUD2, PARG, RIMKLA, FAM66D, LOC105378663, LOC283683, SLC9D1, BBOF1, FAM193B, AGBL3, TMEM184B, ARNT, ZFYVE27, NIPSNAP2, CCDC192, HEXB, LOC105373568, BRAT1, TMOD3, PAPPA, B3GAT1, PRKCG,
TPK1, LOC101928020, POLR3G, NT5C3A, CASP3, ZNF75A, LOC102723658, CFAP46, ZNF302, PHC1, LYSMD3, USP2, ABCB7, TDRP, NPC1, ILRUN, FBRSL1, PKDCC, LBR, SNX30, TTL, LOC101927756, BAZ1B, ENSA, ZNF875,
INTU, LINC00506, HM13, NBPF15, RAB31, BET1, RIDA, LRRC9, LGALS8, WASHC5, PPP4R2, RNF152, ZRSR2, ACTR3, SNX1, ZFR2, LOC101928451, WDR44, ANKRD42, YTHDF3, STK36, ARHGEF2, UPF2, VAT1L, WTAP,
ZC3H12C, BTBD1, GK, WARS1, TLE1, LOC105378763, EIF2AK3, DHRS7, CYB5B, ZNF438, HERC2P2, HECTD2-AS1, LOC101928977, TDP1, OSTM1, LINC03022, SUSD5, CPNE3, HARS1, GIPC1, COX10, VAPB, AQR, MTIF3, PRR14L,
VXN, RAD18, IFFO1, CREM, PAAF1, RAB8B, LMBR1L, NDUFAF4, CALU, ZNF326, LOC101929147, LOC101929570, SCYL1, CNOT10, MOK, EFL1, NXPE3, HRH3, UBE2E1, INTS8, ITGA9-AS1, DAZAP2, ABCD2, UBE2D1, KIF9,
CPO, DNAAF10, NFKBIZ, HNRNPL, TBC1D31, MRPS5, LOC105374825, TMEM44, SDHAP3, TRAF6, NPHP4, NEURL1, FHIP1B, LIN52, CDK5RAP3, ARFIP1, DTD2, SLC5A8, LOC105373329, RBM41, MFAP3L, PRSS23, LMLN, RCOR1, RWDD4,
XYLB, UCK2, BCL2L13, USP13, GOLGA3, ANXA4, CTNNBL1, TAMM41, INTS6L, RARS1, GMPS, DENND6B, NAA60, SPRY4, RELL2, SYNGAP1, ATG4B, FGF1, ACADVL, MED9, ANXA8, LOC105371427, NUP210, FRMD8, LOC105375383,
TATDN3, LINC01252, SKI, DPH7, FERRY3, DHX57, ITGA7, FRA10AC1, WAPL, FBXO16, VSTM2L, CHD8, PGAP2, SHANK1, HEATR5A, PROS1, LYRM9, RASSF5, RTN4IP1, MISO1, SLC25A29, GSS, TDG, PPP4R1, HDAC3,
SETD4, CYP51A1, LOC101927026, SLC25A28, QTRT1, SRD5A1, VCPKMT, NIPA1, TLK2, FAM151B, ADAM9, CC2D1A, MBD2, GSKIP, DARS1, DPY19L2P4, FAM161A, LOC102725112, AAGAB, CRYZL1, L3MBTL1, RHBDL2, TUT7, TENT4A, HEATR4,
WSCD2, IGF2R, SULF2, CPPED1, ZNF767P, TRIM22, TAP2, CFAP54, LOC101928307, FAM162A, ZFHX2, LOC101927151, ATP6V0A2, MTRR, BBS5, ZNF714, PPWD1, COG7, PIGZ, IRS2, LOC100996724, RAD52, DDX46, STAG3L5P-PVRIG2P-PILRB, NUDCD2,
PIGG, MRRF, ZBTB43, MIR7-3HG, CTNNA1, DNHD1, MRPS27, ACOT1, POU6F1, NUP214, SEPTIN6, STAM2, IPPK, CHCHD6, CUBN, PMS2P5, DAB2IP, POLR2J3, HYDIN, ABHD12B, SHLD2, SEC61A2, ECSIT, ZNF700, ATP6V0E1,
PRPF39, RNF128, AGK, FAM133B, GFRA1, CLCN5, MSANTD2, SLK, IFT56, KANSL3, ZFAND5, LOC105377211, DENR, LRP11, C1GALT1, CDK5R2, CHP1, EXOSC1, ATP6AP1L, VEGFA, LOC105369825, LOC102724087, CFAP61, PRPSAP1, ATP10D,
TIPRL, PDZD7, NUP54, INTS9, SDAD1, ENO1, FZD6, RABL2B, NSRP1

Down-regulated or lower (18):
NCALD, SLC6A1, ADD3, STARD13, KCNAB1, KCTD8, EEF1A1, LSAMP, MYRIP, LOC101929544, PDE8B, FOXN3, NETO1, GABRG3, KCNMB2, SLC44A5, CAMK4, MARCHF1
